Organism: Homo sapiens
Source: Alliance of Genome Resources disease annotations
Evidence codes: IAGP association of genotype and phenotype

Associated genes (2):
- MYH3 (myosin heavy chain 3): implicated, IAGP PMID:18695058
- TNNT3 (troponin T3, fast skeletal type): implicated, IAGP PMID:12865991

Further genes annotated to more specific terms (10):
MYH2 MYH8 MYH15 MYH4 MYH7 MYH1 MYH6 MYH7B TNNI2 MYH13

Disease: distal arthrogryposis type 2B
A distal arthrogryposis characterized by contractures of the distal joints of the limbs, triangular face, downslanting palpebral fissures, small mouth, and high arched palate.
Identifier: DOID:0111599
Synonyms: arthrogryposis multiplex congenita, type 2B; DA2B; distal arthrogryposis multiplex congenita, type 2B; distal arthrogryposis multiplex congenita type II, with craniofacial abnormalities; Freeman-Sheldon syndrome variant; FSSV
Parent terms: is a Distal Arthrogryposis Type 2
Child terms with annotated genes: distal arthrogryposis type 2B1 (1); distal arthrogryposis type 2B2 (1); distal arthrogryposis type 2B3 (10)
